Organism: Homo sapiens
Source: Enrichr library Tissue Protein Expression from ProteomicsDB
Set type: proteins with high abundance in a cell line or tissue by mass spectrometry
Resource: https://www.proteomicsdb.org/

Genes (301):
LMX1B, FAM182A, GNRH2, FOXI1, KLF11, HSF2, ZNF274, ZNF439, OR51G2, LGI4, ZNF517, DNAJC18, CENPBD1P, ZNF805, CHRNA3, DYNLT4, ZNF461, PPM1M, ZDHHC16, LINC01588, CFAP90, SLC16A13, ZSCAN22, DAZAP2, EFNA4,
ERCC6L2-AS1, CCDC160, SWSAP1, SLC39A12, TEN1, ZFYVE28, NPAS3, ZNF337, C5orf34, P2RX2, OLIG2, TCF19, HOXC4, ABHD8, RFPL1, GMCL1, ZNF404, DGCR6, ZNF266, ENTHD1, NR1H3, TMEM183BP, TOX, INSIG1, FKBP6,
MTLN, OR10X1, WDR5B, IFNW1, ZNF765, DNAAF8, CFAP300, RBM48, SIM1, FBXO31, HRH3, ZNF563, ZNF688, ZNF578, SAMTOR, EFCAB11, PTGER4, CAPN10, TAMALIN, CHRNA9, PELI2, LMO1, PRMT8, ZNF25, ZNF562,
CELF3, CCDC144BP, XKR8, SPSB1, MAGEB17, GADD45B, C16orf95, CD1E, CCNG1, ZNF630, PHF13, MTF1, MFNG, GMCL2, HOXD4, RPH3AL, ATF5, ZNF766, TTLL13, MMP17, SPATA24, LCORL, PGBD1, PRR7, JRKL,
IL3RA, PRAMEF1, ZSCAN20, ZMYND10, ZNF367, TAS2R38, KDM4E, RIMKLA, FAM156A, ZBED3, ZNF585B, ZNF345, ATP5MC1, ZNF211, THAP2, ZNF709, ZNF500, GABRA3, ZBTB22, ZMAT3, SOCS7, PRLH, EGR1, SMAD6, ZNF543,
ZNF549, DLG4, GPR119, ZNF853, C11ORF48, TMEM154, PLPP7, ZNF324, SCN1B, SOCS1, OR2V1, OAZ1, PPP1R15B, DYTN, PRM2, PRDM4, ZNF865, ZNF577, RASGEF1A, SCT, B9D1, SNAPC2, ZNF141, KCNQ3, DMRTA1,
B3GALT4, PCDHGA4, TPRA1, FOXO6, HARBI1, NBPF1, THAP8, DGCR6L, BEX4, LPAR5, PLAAT4, RLN3, TMEM185B, POLH, KIF25, MR1, HCFC1R1, TMEM95, SLC38A12, SNRNP25, C1orf216, TRBC1, FAM216A, TAS2R40, TEX9,
ATG101, PVRIG, TIMM23B, ZNF613, ERFE, ASB8, MYOD1, PLEKHG7, ZFY, AKIP1, TRPC7, PADI6, SPDYA, ZNF530, ZNF440, TAC1, VCF1, TMPRSS13, BHLHE22, SLC68A1, GSC2, NRARP, ZNF77, CD1D, OR52E4,
TPGS2, AIRE, RIMBP3, ZNF154, HMX2, C8orf76, DUSP18, TMEM74, SIGLEC12, CHRNB4, CREM, ZNF134, COX10, LINC00472, ZNF18, CABCOCO1, ZSWIM3, KLHL28, SAXO4, NUDT13, B9D2, SPNS3, SLC35D2, LIPM, ARK2C,
IL22RA1, E2F3, OTOP3, POU5F2, ZNF736, POLR2M, FUZ, ZNF624, RSPO3, RIMS3, GABRP, F2RL2, TMEM219, ZNF565, ANP32D, C22orf39, ZNF425, OTX1, KLF7, ZNF30, CFAP68, TTLL3, TAFA4, TRAT1, IER2,
HHAT, HOXB7, IL1RAPL2, OLIG1, IL32, FBXO24, BBS10, PROP1, ZNF675, LYG2, NIPAL3, AMIGO3, RSKR, HEY2, LINC03040, ZMYM5, OR6C76, POU3F2, KCTD4, PIERCE1, ADGRF2P, ZNF391, CIMAP1D, ZNF286B, IL2RG,
SPPL3, TRBV12-3, CEBPA, ZNF324B, CBLN3, C20orf96, BTN2A2, NR4A1, IL9R, PPDPFL, KCND3, EVI2A, ARTN, GLI1, PCDHB7, ZSWIM1, TNFRSF25, HIPK3, CNR2, ZNF37A, CPLX3, NEURL2, EID2B, C11orf65, DUSP7,
ZNF341

Set: JURKAT cell
